# Lymphoma

Organism: Homo sapiens
Source: Enrichr library DisGeNET
Set type: genes associated with a disease
Resource: https://www.disgenet.org

Genes (1306):
UBE2B, STAT3, XBP1P1, TLR9, HOXC5, CD8B, TYMS, VEGFD, TAT, PKNOX1, REEP5, CIB1, TLX1, KAT5, SERPINA9, PASD1, CCNT1, NUPR2, PFDN5, RBM38, PPIA, EPHA7, NOTCH3, ERVK-18, IL2RG,
KIT, HLA-C, BCAR1, AMD1, AKT1, SYK, SMC2, UNG, LOC390714, PRDM1, MIR124-1, KDR, TRAC, LOC102723407, IFNA1, OTUD4, CD27, RUNX2, RAG1, SHBG, NDUFAF4, NONO, NINL, REL, PIK3CG,
FLT3, CDH1, DDX20, MEFV, TNFRSF13B, MTG1, CDC50A, DMP1, IL10, PRMT5, MST1R, FOXP1, IL5, CKS1BP7, MT-CO2, PLK3, GCSAM, SET, NFATC1, UCN, SLC23A2, CISH, FMNL1, PGK1, KIR2DS2,
MIR34A, SOCS1, TRBV20OR9-2, CLEC4D, PIM1, RAC1, ATM, INPP5D, SLC22A2, PRDX1, SLC7A6, EIF4G1, CYLC1, TIMP2, CXCL13, GPR65, ARL4C, MIR193B, CDR3, PDGFRA, TCP1, NANOG, ITGAL, APC, SRY,
NCF1, HPSE, FKBP1AP2, CD40, DYNC1H1, FES, ATR, BCL2L11, PRKCB, HIC1, WAS, CXCL9, CD79B, ABO, MIR17, ABL1, ANXA8, MTOR, ASS1, SENP1, CDK4, TBPL1, REN, PLK1, CCND2,
PPID, PIM2, TNFRSF8, CXCR4, SMAD5, MLRL, HSPA1L, MAP2K7, CASP8, NR4A1, HLA-A, ETV7, GSTM1, WNK1, STAT4, TSC22D1, ZNRD2, IRF1, CREBBP, CD28, ERVW-1, GORASP1, FOXP2, SPP1, MRPL28,
FGF2, CSF1, NOTCH2, HCCS, HDAC9, FCGR2B, CD274, TRA, BUB1, CTAG1B, ADRA1A, LIMD1, PHB2, PTGDS, EEF2, FKBP1AP3, IL9, CFC1, JAK2, CAMLG, POLD1, CREBZF, TNFSF11, SATB1, RRAS2,
MTX1, CCL1, MSX1, SEMA3F, CREB1, UBE2K, ABCG2, TSN, EGFR, TP53BP1, VPREB3, TLR3, RIMS2, GGTLC4P, CBLL2, HSPB3, ODC1, CADM1, TPM3, MNDA, GGTLC5P, BAX, TRB, NF1, CRK,
MUC1, MAK16, BTK, DPP9, LAPTM5, FGF6, STXBP2, ITGB7, RHOF, TRIM13, KCNH8, PEG3, IGF2, PRB1, MIR30A, SCFV, FRS2, CUL1, ARL14, PIN1, CXCL11, IGL, ZFP36, TGFB1, CD70,
CD19, CD24, CEL, PCNA, SLC7A4, IL1RN, ZNF248, TNFSF8, NFKB1, MBD2, CD3G, FCGR3B, MCL1, KMT2B, ERCC2, PTN, GLB1, TICAM2, GUCY2D, CASP2, CSH1, RICTOR, CKS1B, FBXW7, KMT2D,
TGFBR1, SYT1, CEBPB, MPO, PRLR, MYH14, EBP, HMGB2, CD74, CSF3, KLRC4-KLRK1, MTHFR, SEC14L2, NBN, CHL1, APRT, GLDC, FBXO7, MZF1, PLG, DHX9, RASSF1, BBC3, CD79A, TP53,
IFI27, SEL1L, PML, IL15RA, EIF6, COLEC10, SIRT7, MAP2K1, SQSTM1, TP73, TXLNA, JUNB, KLRC1, HYAL2, MYD88, HSPA1A, DNMT3B, MAPK1, PRKCD, UBE2C, ALK, DUSP1, HAMP, GANAB, PINX1,
FCGR2C, PON1, STAB1, LTA, HLA-DRB1, NME1, MGMT, GNL3, CCN2, CD3D, XPA, MPL, B2M, SPINK1, FGFR4, RCOR1, MMD, IL12A, RRBP1, RARA, MAD1L1, CA12, NXT1, ATF7, CHEK2,
RET, PIK3CD, LONP1, TLR4, ASNS, SAI1, IKZF3, NEAT1, POU2F2, MCM3AP, IL18, CYP2B6, MDM4, IDH2, ITGB1, TERF2, BCL11A, ACSBG1, ELANE, OPN1LW, MALT1, CAMKMT, OSM, CD8A, AIRE,
ANXA7, FGFR3, RNF19A, CLTC, PARP4, NOS1, TP53INP2, RTEL1, BIRC5, IL2RA, TCHH, CCR6, TIMM8A, FRA7G, GH1, SMC4, CCAR2, RASGRP1, PTEN, DDX4, FUT4, GH2, LAMP1, FKBP1AP1, RCAN1,
AHI1, RBM14-RBM4, PPARG, LPXN, UCK2, PDCD2, PDGFA, PTPN2, RDH11, TARP, BCL2L1, MIXL1, MMP3, GCSH, EPM2A, RYR1, ULBP3, PLK4, ABCE1, HS3ST2, TBL1XR1, TYK2, AXL, HSPH1, IL1R1,
MIR21, ESR2, CD52, MAP3K7, GRM3, DNER, FCGR3A, PCSK1, ARRB1, EML4, DDR1, SRRM2, FOXP3, CCND1, COMMD3-BMI1, FN1, DLC1, DBP, CD151, BACH2, VEGFA, GPR42, KLF10, TTC41P, HSPA4,
BLNK, IL33, SLCO6A1, BRCA2, MKI67, DLK1, CASP9, SERPINC1, SMCHD1, MS4A1, RNASE3, EIF5A, MIR31, TNFRSF10B, IDH1, SRI, SLAMF1, ERCC5, KLHL1, BRCA1, IL21, CD40LG, PCSK2, IGLL5, HMGA1,
TKTL1, MERTK, GATA3, SDC1, ICOS, ERVK-19, FOS, MIR7977, SKP2, MYC, HRK, EFNB2, MSE, CDKN1B, VEGFC, SH2D1A, PMS2, ITM2B, ID1, CEBPA, USE1, MUM1, HMMR, HIF1A, SNRPN,
HSPB1, WLS, PNO1, LYST, DCTN3, SHMT1, CTSL, RHOJ, POU5F1, OPRK1, CHGA, LEF1, RBM14, ID4, FCER2, LGALS7, CXCR3, DHX32, EPHB1, KLHDC8B, RAF1, PBX1, HMBS, AIMP2, RIOX2,
HSP90AA1, CLU, DNMT3A, TBC1D9, ACKR3, MIR16-1, PSMB6, PPP1R14A, ABCB1, FKBP1A, CX3CR1, CYP1A1, ISG20, CTAG1A, CASP5, CDH13, CD34, MMP7, EBF1, PRDM15, S100A4, CXADRP1, ABCC1, TRAF2, SLC3A2,
ELF4, CHP1, CD163, IRAK1, HFE, SMARCA4, LDHA, CD38, HOXD10, DLEU1, ANXA8L1, DNASE1, IGHV4-34, UBE2S, CLEC12A, CCR5, RNF34, CD33, ABCC2, PTK2, UCP1, MUC16, TP53COR1, EVI5, SCT,
CTLA4, IAPP, MAFB, CD5, EIF2AK2, PDGFRB, ADGRG7, NFE2L3, HDAC7, IL17C, CSF1R, DCLRE1C, SPN, MMP10, HSPB2, WT1, CNTNAP1, DCC, CD276, SPART, ZNF300, ZFP91, IGLV6-57, CCN4, CDK9,
FOXO1, P2RX7, FGR, ENO2, EIF4A1, NR0B2, MTSS1, SNAP25, PGP, BCL10, SCGB3A1, ANXA1, IGHV3OR16-7, COMT, PLXNA2, PDE4A, MIR142, NAT2, IRF4, ABCC3, MIP, MTR, NRP2, HCST, FIP1L1,
PIM3, MTTP, CIITA, FOSB, ADRA2B, HT, PLCG2, FCRL5, PLK2, HBB, CD99, HMOX1, ATMIN, PAFAH1B1, CCL3, CASR, MIR222, LRP5, CSH2, CETP, ATIC, IGKV1-5, MIR205, TNFSF9, RTN4R,
MDK, RNF2, CD55, ACE, ADAM28, TXN, AKT2, IGF2BP1, SLC52A1, YY1, DLEU2, BRD2, PDCD1, MIR223, CAMP, FCGR2A, TNFSF14, HLA-DQA1, CCL2, RBMS3, SYVN1, BLM, MLLT10, ACTB, SEC31A,
CCK, NAT1, CASP7, MYBL1, FBXL2, NGF, HMGB1, ZMYM2, FGF13, XIAP, LAIR1, LCK, PDLIM7, CALCA, APOE, GC, DPH7, PRKN, NRP1, SALL4, RBL2, TLX2, SPTA1, PMEPA1, NR4A3,
CACUL1, TIAM1, NEDD8, AKIRIN2, TNFRSF10A, MIR182, ARID1A, HSPA2, POU2AF1, PPIG, AURKB, RHEB, NSF, DPP4, ZFP91-CNTF, TES, LMNA, CSF2, CXCR5, CAST, MPG, MLH1, TNFRSF6B, APOBEC3G, NELFE,
DPYD, CDKN2A, CASP3, TTK, MEN1, LINC01194, PTPRJ, SST, KLF4, SCYL1, CXCL10, C10orf90, PNP, SLC7A7, NFKB2, NCR3, RAPH1, NXF1, MCTS1, MYCBP, LAT, IKZF1, LMO2, NOS2, JUN,
HLA-DMA, BCL3, FHIT, OPCML, CARD11, PIAS2, ROR1, MAPK8, CCL27, MME, GREM1, TCF7, CR2, APOBEC3B, CYP2E1, BCL11B, PLEKHA2, PLD2, PIMREG, ZEB1, CNR1, PCBP4, TET2, CD226, RHOH,
CXCL8, EPHX1, TNFSF10, ARRB2, CDKN1A, IL1B, TWF1, GATM, ARHGAP24, TNFAIP3, YWHAE, ASCL1, AFP, CDC25C, IL17D, CALM1, TNFRSF9, CHEK1, NFATC2, TP53BP2, CD6, BCL6, SETD2, SPG7, IL15,
PTP4A2, TRRAP, CD22, SPAG9, STAT5B, MYCN, LAMC2, ALLC, KCNA3, POMC, GCNT1, ACAP2, ABCC5, FLII, HSF1, ABCB6, FBXL21P, PPP1R3A, ATP6AP2, SRC, HLA-G, IL12RB2, MRE11, NOLC1, TFAM,
KLRK1, ERBB2, PTPRC, FBXL3, PSMB9, RGS13, TP63, HSP90B1, PTPN11, MTF1, IKBKB, SLC19A1, EZH2, SLC6A4, ISYNA1, NOL3, RELA, MCAT, FASLG, LIG4, C1QBP, LIF, MCM2, CALM2, DBA2,
MAP3K20, LYL1, BCL2, CDC25A, AURKA, APAF1, TIA1, NCR3LG1, RAB40B, CCND3, TCL1B, TRAJ60, MMP1, GGTLC3, RGS1, OGG1, FTH1, RAD54B, NR1I2, GZMB, CTSC, CXADR, DHFR, PAX5, LXN,
ITGAM, MTAP, EPHB2, RHOA, NUAK1, GPX1, CASP10, IL3RA, HSPA5, BRAF, IL24, GLIS2, HRAS, ERVK-20, CBL, CSNK2A2, GRAP2, CDKN2B, LYN, GPC5, RAD54L, FLT3LG, MAPK14, MIR221, AHR,
PTPA, CCR3, KDM4C, ACSF3, AMT, ADAM19, CBFA2T3, KIR2DS1, FCGRT, IGKV3-20, MYDGF, MALAT1, MRC1, CCR4, TSC1, NCAM1, CCR7, KIR3DL1, RECQL4, LPAR2, SMARCA1, TFG, GPR34, WDR48, CD48,
FLT1, LGALS1, MYCL, HSPA1B, PKLR, CYP1B1, LTB, EPHB4, PTPRO, MMP19, POLDIP2, TLR7, TIMP1, CTCF, CRTC2, MAGT1, UOX, IL12B, NR1I3, PIGK, PAX3, ITGA4, RUNX1, CD59, ITGB2,
PTGDR2, EPAS1, RC3H1, KRIT1, GNA12, SOX11, FLI1, ETS1, SERPINA1, DNMT1, MIR187, PBK, IFNG, COL18A1, IRF5, CD46, ZAP70, HGF, SHH, ERVK-6, CD47, RPL7, DCK, MIR155, KRT20,
GGT2P, NRAS, TRPV6, DDIT3, TRG, IGKV2-29, PRPF6, IRF3, GFI1, CD1D, ISL1, ALOX5, DYNLL1, SUB1, MAPK3, DTX3L, ZNF32, H2AX, DAP, ANPEP, SETD3, PAG1, SPIB, MIB1, MEG3,
CFLAR, SF3B1, BIK, IGHV3-69-1, METTL13, TAL1, ANXA5, MVP, TGFBR2, GBA1, EP300, GAS6, CLEC10A, FOXO3, RFC1, RTN4, SOAT1, CHKA, VTCN1, PMS1, GSTT1, HEXA, CPP, IGF2BP2, CA9,
WRN, FKBP1AP4, FAS-AS1, GNLY, MSH3, KCNRG, IL21R, PTPN6, MATK, PCDH10, APCS, IGHJ5, PRF1, CCL5, USO1, C1orf56, COPS5, RBP1, ETV6, TSG101, PTGDR, FAS, NR3C1, PLA2G7, TNF,
ATN1, JAG1, POLM, PRL, CYP17A1, YBX3, TERT, FLT4, MET, PTK6, XRCC1, GAPDH, IL27, MIR210, SLC43A1, CDK6, GADD45A, BIRC3, SPRY2, SLC2A1, CXCR6, GEM, CCL4, MTA1, MOS,
VAV1, EGR1, HSH2D, SLPI, CSF3R, EBI3, CDC42, TOP2A, PTGS2, LRP12, RAB3GAP1, FCRL4, SLC35A2, PTHLH, THY1, COIL, MYB, TACC3, IGKV@, E2F1, RAD51, ERVK-11, STK38, BCR, JAK3,
PIK3CA, EDNRA, ITK, NQO1, HTC2, PTBP1, STAT6, SMAD2, TELO2, TRAF1, MIR203A, HSD17B4, TRAF3, MIR155HG, ANTXR2, MRPL3, MIR15A, S100B, RAD1, TRGC1, RPA1, IL2, TLE1, MARCKSL1, DLEC1,
NEDD9, EIF4EBP1, SLC26A3, RASGRF1, MDM2, GRN, IL6, CMA1, IL4, ASRGL1, TMTC3, CCAR1, GGT1, LOC105379528, AICDA, CDK1, TNFRSF13C, TNFRSF17, MIR143, GSTK1, STAT1, TNFRSF14, VIM, JDP2, BCL2A1,
MCM6, MAP3K14, COL4A3, NLRP3, KIR3DL2, DNASE1L3, CD247, ICAM3, PRAME, CDA, MTA3, ATF2, DLL1, PLAT, XRCC6, ING2, LEP, BTRC, ANG, CYP3A4, TNFSF13, RAG2, CD68, SPHK2, SOD2,
AHSA1, BRINP1, DOHH, IRF7, IGF2BP3, CORO1A, CD44, IRF8, TRAF6, FAU, MUL1, NOTCH1, TCF3, PARP9, CBX7, FLNB, SMAD1, PARP1, RAC2, BMP7, THBS1, RB1, TNFSF13B, CD14, FH,
PHLPP1, SLC22A8, NTRK1, IL31, HLA-DPB1, IGH, LGALS7B, MAML2, SYCE1L, NPM1, SLC7A5, BMI1, IKZF2, MIR141, CXCL12, DLX5, IFNB1, SERPINB2, ACVRL1, ESR1, TCL1A, STAT5A, PRKAR1A, SLC16A1, SERPINA5,
SMAD6, HAVCR2, PRKG1, CX3CL1, SSTR4, CLTA, IL7, COL11A2, FGFR1, XRCC4, MIR125A, F2RL1, CCL21, MIR497, GRIA3, ABCB5, PSMD9, MSH2, STMN1, SLC12A9, SNCA, XBP1, JUND, EIF4A2, S100A9,
SGCG, IL13, ARR3, EIF4E, TH, DNTT, HMGA2, TMED7-TICAM2, GNA13, IL16, TLR1, EGF, PTCH2, KMT2A, PTGES, BMP6, CD80, MAP4K4, MSH6, CASZ1, ULBP1, KRT18, PRND, GFI1B, GSTP1,
ACP1, IL22, VCAM1, CDK2, ALPI, BRS3, OPRM1, IGK, UGT1A, ASPG, SLC23A1, HPGDS, LBR, GUSB, RPSA, PDE4B, ISCU, PIK3CB, VHL, TMED7, PLAU, HDAC6, CAT, HUWE1, MIR17HG,
EPHA1, MIR150, ICAM1, CCR2, PTGER4, KRAS, UCHL1, MIR10B, IFNA13, CNTN2, IL1A, TSPAN33, CALM3, EPHA8, MIR29A, IGF1, BTLA, PTPN1, IGKV3-15, MMP9, ZBTB7A, CDC25B, RGCC, DCTN6, PVT1,
PER2, ZBTB17, PLSCR4, PAK1, PRKDC, INAFM2
